hypomyelinating leukodystrophy 14
Caenorhabditis elegans, Alliance of Genome Resources disease annotations

A hypomyelinating leukodystrophy that is characterized by hypotonia, almost complete lack of motor or cognitive skills, and absent language development and that has material basis in homozygous mutation in the UFM1 gene on chromosome 13q13.

Identifier: DOID:0080296
Synonyms: HLD14; UFM1-RELATED CONDITION
Parent terms: is a autosomal recessive disease; is a hypomyelinating leukodystrophy
Evidence codes: IEA electronic annotation

Associated genes (1):
- ufm-1 (Ubiquitin-fold modifier 1): implicated via orthology, IEA based on UFM1 (Hsa)
